# PMC11651170-pt4c00533_si_002.pdf-118-SREBF1_SREBF1

Organism: Homo sapiens
Source: Harmonizome dataset Rummagene Transcription Factor Associations 2026
Set type: transcription factor
Association: gene-transcription factor associations from automated text-mining of biomedical literature
Measurement: association by text-mining

Genes (44):
ABCF3, ACTN1, AGPAT1, ANKRD26, APC, ARMC1, BANF1, CCP110, DHX35, DNAH8, DOHH, EIF4G2, EPOP, FXR2, GALT, GTPBP4, HYCC2, ITFG1, MGAT3, MPHOSPH10, MRPL17, MRPL34, NDUFA8, NUP54, ORC2,
PAK1IP1, RAB9A, RAD1, SEMA4B, SERTAD2, SIRAL2, TIPE1, TMEM259, TMEM39B, TSEN34, TXNDC16, UBA1, UBE2N, UBR2, USP45, VPS13C, WDR6, XPO1, ZCCHC24

Study: PMC11651170
